Egr2 (early growth response 2)
Mus musculus, ChIP-Atlas target genes

Method: ChIP-seq peaks within 5 kb of the transcription start site, averaged over public experiments; at most 1,000 genes are listed

Genes ranked by mean peak score (1000):
Faf1 Dynlt1b Lysmd3 Nab1 Rgl1 Arpc5 Sirt1 Crebrf Sp4 Srsf9 Anks3 Dnaaf8 Dynlt1f Dynlt1c Rasgef1b Mtrf1l Hmgn2 Akap11 Ier2 Kcnn1 Ptp4a2 Vamp4 Ube3a Setx Eif4a1
Them4 P4ha1 Nopchap1 Sytl3 Pisd Pogz Smim14 Stim2 Ilf3 Pim3 Usp28 Tcstv3 Mief1 Klf3 Eepd1 Kdm2a Atp2b1 Synpo Actn1 Phf13 Cebpa Icam1 Lcmt1 Frmd6 Rapgef6
Oxct1 Ap5z1 Tnfaip8l1 Pld2 Ifitm6 Cltc Dusp2 Astl Ccno P4hb Clp1 Fam3c Tusc3 Rasip1 Plekhf1 Baiap2 Stag1 Rc3h2 Pdk1 Dram1 Spty2d1 Rprd1a Sc5d Ncapg2 Malt1
Exo5 Tmem95 Kctd11 Ptbp1 Actr3 Smc6 Gen1 Dnaja1 Skic2 Nelfe Fam20b Aebp2 Ppp3ca Ctsd Snx30 Faap100 Cbfb Alg1 Inpp5k Nmt2 Tmem120b Sun2 Nsun6 Arl5b Marchf9
Cdk4 Csf1r Thumpd3 Gnaq Tada1 Trappc4 Rps25 Kctd12 Nedd4l Acsl4 Cenpu Bcl10 Tbc1d2b Hibch Arc Zfp607b Ywhab Klf16 Gatd1 Ppp1r13b Phf7 Bap1 Pomp Fbxl4 Evl
Zyx Far1 Ddx19a 1700067K01Rik Pofut1 Plagl2 Rab35 Ttc38 Gpi1 Nfkbiz Gpatch8 Mtres1 Sypl1 Slc25a39 Cldn34d Zxdc Zfp710 Mex3c Mink1 Ttc3 Pigp Zfp28 Fchsd2 Plec Wdr41
Cdk19 Rnf24 Zc3h4 Dcaf11 Bnip3 Ninj1 Ccdc112 Rab7b Zbtb22 Tapbp Rmnd5a Tent4a Spaca9 Ak8 Dnm1l Sp1 Senp5 Xrn1 Ttc39c Shcbp1l Fxr1 Pcmtd1 Yae1d1 Aftph Edc3
Hspa9 Rac1 Ptpn12 Lgals1 Gfod1 Cyp1b1 Acp6 Ubqln4 Lamtor2 Zfp473 Vrk3 Kpna1 Pik3r3 Nab2 Cdc50a Mllt10 Zfp503 Map4k4 Snx18 Ppp4r3a Add1 Sfxn2 Arl3 Pcna Ahcyl2
Strn Sdhaf3 Commd10 D16Ertd472e Rftn1 Ascc1 Anapc16 Macir Scoc Sertad1 Espn Snrpd3 Gucd1 Cplane1 Klf10 Rffl Fam168a Dennd4b Snx25 Micu1 E2f1 Rhoh Rbm4b Ankrd37 Dgkh
Cmtm6 Rubcn Fyttd1 Samd1 Tbc1d1 Arpc1b Rab3d Ythdc1 Urgcp Mpp1 Dpep2 Prkch Diaph1 Ints6 Nup58 Dok2 Zfyve19 Dnajc17 Zmym5 Pacsin2 Cenatac Gtf2h3 Eif2b1 Slc39a13 Pdpk1
Ythdf2 Slf2 Lsm14b Tomm40l Apoa2 Brox Aida Phldb1 Ppm1d Irs2 Shisa5 Gskip Atg2b Med14 Txndc16 Gpr137c Lck Ltbr Cers6 Dennd1a Hes2 Eef1akmt1 Rabggtb Ctcf Gcc1
Arf5 Hmgxb3 Tnfaip8 Swsap1 Fbxo30 Myo9b Haus8 Vkorc1l1 Dennd4c Phospho1 Fnip2 Ensa Tgfb1 Rnf220 Ube3d Dop1a Slc4a11 Pgap1 Cfap97 Zfand5 Rsbn1 Dnajc16 Casp9 Wsb2 Faap20
Myh9 Pole4 Tfdp2 Ccdc9 Tnfrsf12a Thoc6 Hcfc1r1 Cldn6 Isy1 Leo1 Dnajc10 Bhlhe40 Cdk9 Jund Iqcn Zfp639 Dynlt1a Smad3 Orc4 Mbd5 Stxbp3 Srrm2 Tbc1d10a Qki Mapk3
Adcy7 Scaf8 Arrdc3 Zfp597 Skic8 Rpl27 Pdpr Smg1 Trim62 Chic2 Lrrc8b Kdm3a Creld1 Bcat2 Fuca1 Focad Ap3m2 Kcna3 Foxo3 Ets2 Ssbp4 Krtcap2 Arl6 Echdc3 Zfp865
Zfp524 Fiz1 Spsb3 Nubp2 Ptprv Ptpn7 Hspa4l Sppl2a Pcyt1a Mesd Esrra Catsperz Kdm4c Nfkbid Hcst Ptpn1 Nol8 Cenpp Hmg20b Ptgr3 Tshz1 Pfkp Tmub1 Arhgap10 Abl2
Acaa2 Il31ra Arln Map3k8 Hnrnpf Slc18a1 Atp6v1b2 Agfg2 Jak2 Ralgds Aff4 Rsph3b Cd302 Zmym2 Rcbtb2 Ivns1abp Ddx11 Capg Elp5 Ctdnep1 Npy Ascc3 Secisbp2l Itgb1 Dapk1
Naa40 B3galnt2 Rab10 Xpnpep3 St13 Usp37 Cnot9 Tbc1d16 Ccdc40 Slc35a1 Kmt2c Rnf145 Xrra1 Spcs2 Cgref1 Abhd1 Trim46 Poli Trafd1 Zfp719 Rragd Prr14l Xpr1 Fbxo3 4931422A03Rik
Tigd2 Cep55 Atp6v1c1 Gphn Ift88 Hspb7 Cic Rpl10a Zfp367 Lasp1 Cct2 Arrb1 9130401M01Rik Trim68 H3f3a Ube2n Pdia6 Tnip2 Mmaa Prmt5 Limk1 Krcc1 Trmt112 Prdx5 Pik3r1
Slc72a1 Park7 Rbbp7 Cln5 Dpep3 Stt3b Tmed7 Eif1a Arhgap27 Zbtb25 Zbtb1 Sulf2 P2rx5 Agap3 Kmt2a Maco1 Tpt1 Fbxl3 Hdhd5 Agl Usp4 Lipe Ddhd1 Fmnl3 Asxl1
Pnisr Rmnd1 Dcph1 Vta1 Pias4 Rfwd3 Rexo5 Eri2 Ubl3 Cep70 Dynll1 Tlnrd1 Il6ra Abtb1 Plat Egr3 Skil Tacc1 Prrc2a Ankrd17 Dnaaf9 Tbc1d14 Qtgal Pnrc1 Ppp1r12a
Slc44a1 Zfp91 Lpxn Eif5a Hyls1 Map1s Ccnd3 Polg Nek3 Cdkn3 Get4 Jpt2 Ybx2 Set Hspe1 Hspd1 Ilkap Gpr146 Metrnl Thap12 Pygl Orai1 Egr1 Lancl1 Zfp318
Rhot2 Pcx Zwint Vps18 Ubfd1 Ears2 Zbtb12 Ehmt2 Lyst Zc3h8 Uso1 G3bp2 Mef2a Cyb5r3 Gaa Mapk6 Mxd1 Ucp2 Wasl Micall1 Sh2b3 Tmem139 Casp2 Fkbp5 Lrrfip1
Klhl21 Pprc1 Fosl2 Nelfa Cstb Fam241a Lgals7 Rhog Snx8 Coq10b Mars2 Stn1 Slc66a2 Mmd Clk4 BC049762 Inip E2f3 Tuba1b Trap1 Ggct Hnrnpul1 B4galt7 Hapstr1 Yif1b
Tcirg1 Hsf4 Fbxl8 Usp53 Clcnkb St3gal5 Ncdn AU040320 Fer Mrgpre Lrp11 Pcif1 Pradc1 Cct7 Mbd3 Clcc1 Pofut2 Ndufs8 Plekho2 Tradd Ints14 Cnbp Ptms Gclc Vamp2
Spcs3 Etfrf1 Dnai7 Rrbp1 Zcchc3 6820408C15Rik Il3ra Qtman Zfp516 Fam227b Dtwd1 Spg21 Ppp1r37 Rps2 Rnf151 Ndufb10 Kat7 Ndst1 Nop53 Fas Axin1 Parp1 Zswim6 Plxnd1 Ppip5k1
Ckmt1 Dtx4 Zmym1 Phip Tjp3 Insig2 Zdhhc14 Kdsr Crtc1 Fam76a Pkmyt1 Pip5k1c Zfp316 Cstf3 Herpud2 Dnai4 Mier1 Frmd4a Lrch1 D2hgdh Med9 Chmp4b Nfkb1 Hook2 Trak1
Mbd6 Ddit3 Ppp1r3f Rb1 Ccnt2 Mpg Siah2 Ell Abhd17c Usp14 Gpr35 Sgtb Nln Ccni 2010109A12Rik Cpne2 Fem1b Fbxo21 Rpl35 Arpc5l Pcmt1 Nup43 Tor3a Nabp1 Nol12
Abhd10 Klf6 Tmc8 Tmc6 Rel Tle1 Dlg4 Sik2 Ubtd2 Nptn Zdhhc5 Matk Layn Nt5c2 Lmbrd1 Arhgdia Ralb Smim13 Phka1 Ppp1r21 Pop5 Washc1 Dhcr7 Tango2 Arvcf
1810030O07Rik Zmym6 Mmp9 Anpep Atp2c1 Cdkn1a Cd44 Prpf4b Morf4l2 Ythdf3 Plekho1 Kmt2e Brd1 Gm20346 Anp32a Prkcd Bag6 Apom Shmt1 Slc36a3 Kdm6b Prkaca Fbxw11 Slc30a9 Unkl
BC003965 Ppp1r14b LOC114841036 Fkbp2 Slc15a4 Tnp2 Socs1 Ube2z Ilrun Il1rap Lclat1 Disp2 Ywhaz Spi1 Zfp276 Vps9d1 Dock10 Prxl2a Vcpkmt Zfp592 Trrap Pak2 Tmem79 Smg5 Csnk1a1
Smg7 Usp16 Stx6 Mex3b Smpdl3a Klhl9 Anxa4 H3c15 H3c14 H2ac19 H2ac18 Tet2 Gsg1 Ubb Ppp2r5c Erf Sspn Prdm4 Wbp4 Elf1 Dyrk1a Chka Cdip1 Baz2a Ddost
Arid3b Rap2a Kdm7a Atf2 Mlf2 Pmepa1 Chd4 Tubg1 Retreg3 Sipa1l2 Mnt Foxn2 Map7d1 Stau1 F7 Hadhb Hadha Gas2l3 Socs3 Cep83 Csf2ra Dhrs11 Gid8 Dido1 Setd5
Gan Msh5 Clic1 Etv6 Cpeb2 Trappc1 Kcnab3 Cntrob Lpgat1 Pbld2 Hnrnph3 Tpr Odr4 Wdr19 A130010J15Rik Per1 Prpsap2 Zfp438 Gltp Ngdn Prelid2 Psma4 AY074887 Ncoa2 Anapc5
Abcc4 Dcps Gid4 Zfp236 Hmga1b Hmga1 Klrb1a Ahnak Tnrc6c Slco3a1 Dusp18 4921536K21Rik Klhl24 Mapkap1 Ptbp3 Snap29 Pi4ka Tfe3 Cyth1 Dnajb5 Irf2 Ppp1r9b AW549877 Btrc Zfyve21
Xrcc3 Ccm2 Sfr1 Xrcc6 Desi1 Rab3ip Rps6ka3 Ubxn6 Tmem129 Tacc3 Hdgfl2 Zfp451 Syt11 Rfx1 Piezo1 Csnk2a2 Tomm20l Usp32 Papss1 Zfp398 Pank4 Hes5 Atp9b Cand1 Plekha1
Prr15 Hspa8 C9orf72 Mapk1 Rab22a Dcp1a Spen Nomo1 Abcc6 Pus10 Dynlt2a2 Dynlt2a3 Sltm Gpr19 Rnf149 Dkc1 Mtx3 Tiparp Mrpl55 Snx9 Zfp3 Fntb Gopc Abi2 Rgs10
Cfl1 Agbl3 Amz2 Hexa Nrdc Mtmr1 Eif4ebp2 Fam13b Plod1 2510039O18Rik Ubn2 Tmem120a Ccdc69 Rheb Tmem50b Bard1 Dazl Hmgb1 Man2a1 Itpr1 Tmem41b Abi1 Styx Sh3tc1 Rab3a
Nsd1 Ets1 Fus Spata1 Gng5 Foxp3 Mrps24 Man2a2 Lmo2 Sccpdh Cox5a Tubb5 Mdc1 Nagk Zfp605 Gtpbp6 Top1mt Emp3 Odad1 Tagln2 Lrig2 Slc37a3 Tiam1 Mrtfa Epc1
Hacd2 Rap2b Tob1 Wdr48 Gsr Tifa Cntrl Man1a2 Ccdc74a Lrrc8d Fbxo4 Synj1 Pttg1ip Btg2 Larp1b Mpc2 Dcaf6 Egr2 Zcchc2 Tcte3 Braf Dgkz Vars2 Pdp1 Ldlr
Rab11fip1 Zfp386 Clic4 Npas4 Sp2 Ppfibp1 Phax Aldh7a1 Ccnyl1 Itsn2 Ctdsp1 Ppme1 C2cd3 Katnbl1 Cdca4 Bnip2 Sqor Saraf Tac4 Pabpc1 Riok1 Cage1 Camk2g Pdlim7 Lmo4
